RTL8A (Homo sapiens): relations recorded in curated interaction databases

RTL8A interacts with APP (BioGRID) [PMID 21832049]; CCDC102B (IntAct/BioGRID) [PMID 25416956]; HSPB3 (BioGRID/HPRD) [PMID 16169070]; PEG10 (IntAct/BioGRID) [PMID 26186194, 28514442, 32296183, 33961781]; TNIP2 (BioGRID) [PMID 27609421]; UBQLN1 (IntAct/BioGRID/HPRD) [PMID 16189514, 25416956]; UBQLN2 (IntAct/BioGRID) [PMID 32296183].